Organism: Caenorhabditis elegans
Source: Gene Ontology annotations
Aspect: biological process
Evidence codes: IMP mutant phenotype

Genes annotated directly (3):
- abts-1 (Anion exchange protein): involved in, IMP PMID:20423156
- aip-1 (AN1-type domain-containing protein): involved in, IMP PMID:11525245
- gcs-1 (Glutamate--cysteine ligase): involved in, IMP PMID:16333752

Further genes annotated to more specific terms (2):
asna-1 kgb-1

GO term: response to arsenic-containing substance
Any process that results in a change in state or activity of a cell or an organism (in terms of movement, secretion, enzyme production, gene expression, etc.) as a result of an arsenic stimulus from compounds containing arsenic, including arsenates, arsenites, and arsenides.
Identifier: GO:0046685
Synonyms: response to arsenic
Parent terms: is a response to chemical
Child terms with annotated genes: cellular response to arsenic-containing substance (1); detoxification of arsenic-containing substance (1); response to arsenite ion (1)
